HMMR-AS1
Homo sapiens, Enrichr library lncHUB lncRNA Co-Expression

Set type: genes whose expression correlates most with the named gene across public RNA-seq samples
Resource: https://amp.pharm.mssm.edu/lnchub/

Genes (100):
- FBXO5 (F-box protein 5)
- CDC20 (cell division cycle 20)
- BUB1B (BUB1 mitotic checkpoint serine/threonine kinase B)
- TPX2 (TPX2 microtubule nucleation factor)
- STIL (STIL centriolar assembly protein)
- KIF18A (kinesin family member 18A)
- SGO1 (shugoshin 1)
- CENPI (centromere protein I)
- NEK2 (NIMA related kinase 2)
- ASPM (assembly factor for spindle microtubules)
- CDKN3 (cyclin dependent kinase inhibitor 3)
- NCAPH (non-SMC condensin I complex subunit H)
- CENPE (centromere protein E)
- HMMR (hyaluronan mediated motility receptor)
- SKA1 (spindle and kinetochore associated complex subunit 1)
- CCNB2 (cyclin B2)
- KIF15 (kinesin family member 15)
- KPNA2 (karyopherin subunit alpha 2)
- CDCA8 (cell division cycle associated 8)
- NDC1 (NDC1 transmembrane nucleoporin)
- DIAPH3 (diaphanous related formin 3)
- NDC80 (NDC80 kinetochore complex component)
- ECT2 (epithelial cell transforming 2)
- RRM2 (ribonucleotide reductase regulatory subunit M2)
- RUMY1 (regulator of UNG2 and MKLN1 interacting yippee protein 1)
- CDK1 (cyclin dependent kinase 1)
- CDC25C (cell division cycle 25C)
- NUP37 (nucleoporin 37)
- NCAPG (non-SMC condensin I complex subunit G)
- GINS1 (GINS complex subunit 1)
- BORA (BORA aurora kinase A activator)
- ARHGAP11A (Rho GTPase activating protein 11A)
- RACGAP1 (Rac GTPase activating protein 1)
- PLK1 (polo like kinase 1)
- PBK (PDZ binding kinase)
- ZWILCH (zwilch kinetochore protein)
- CCNB1 (cyclin B1)
- BUB1 (BUB1 mitotic checkpoint serine/threonine kinase)
- KIF14 (kinesin family member 14)
- NUF2 (NUF2 component of NDC80 kinetochore complex)
- MCM10 (minichromosome maintenance 10 replication initiation factor)
- CEP55 (centrosomal protein 55)
- RAN (RAN, member RAS oncogene family)
- KIF2C (kinesin family member 2C)
- FANCD2OS (FANCD2 opposite strand)
- LIN9 (lin-9 DREAM MuvB core complex component)
- CKAP2 (cytoskeleton associated protein 2)
- KIF23 (kinesin family member 23)
- KIF4A (kinesin family member 4A)
- MKI67 (marker of proliferation Ki-67)
- KNL1 (kinetochore scaffold 1)
- EXO1 (exonuclease 1)
- RUMY4 (RUMY family member 4)
- SPDL1 (spindle apparatus coiled-coil protein 1)
- CENPK (centromere protein K)
- SPC25 (SPC25 component of NDC80 kinetochore complex)
- BIRC5 (baculoviral IAP repeat containing 5)
- LMNB1 (lamin B1)
- GTSE1 (G2 and S-phase expressed 1)
- NUSAP1 (nucleolar and spindle associated protein 1)
- CKAP2L (cytoskeleton associated protein 2L)
- PRIM1 (DNA primase subunit 1)
- OIP5 (Opa interacting protein 5)
- PCNA (proliferating cell nuclear antigen)
- AURKA (aurora kinase A)
- DBF4 (DBF4-CDC7 kinase regulatory subunit)
- ESCO2 (establishment of sister chromatid cohesion N-acetyltransferase 2)
- MTFR2 (mitochondrial fission regulator 2)
- ZWINT (ZW10 interacting kinetochore protein)
- SKA3 (spindle and kinetochore associated complex subunit 3)
- LRR1 (leucine rich repeat protein 1)
- UBE2T (ubiquitin conjugating enzyme E2 T)
- POLE2 (DNA polymerase epsilon 2, accessory subunit)
- KIF20B (kinesin family member 20B)
- VRK1 (VRK serine/threonine kinase 1)
- DEPDC1 (DEP domain containing 1)
- KIF4B (kinesin family member 4B)
- CDCA5 (cell division cycle associated 5)
- KIF11 (kinesin family member 11)
- MELK (maternal embryonic leucine zipper kinase)
- RFC3 (replication factor C subunit 3)
- MAD2L1 (mitotic arrest deficient 2 like 1)
- PRC1 (protein regulator of cytokinesis 1)
- RUMY3 (RUMY family member 3)
- SGO2 (shugoshin 2)
- DLGAP5 (DLG associated protein 5)
- NCAPG2 (non-SMC condensin II complex subunit G2)
- HJURP (Holliday junction recognition protein)
- CHEK1 (checkpoint kinase 1)
- CENPL (centromere protein L)
- PARPBP (PARP1 binding protein)
- KIF18B (kinesin family member 18B)
- PLK4 (polo like kinase 4)
- RUMY2 (RUMY family member 2)
- TTK (TTK protein kinase)
- KIF20A (kinesin family member 20A)
- CCNA2 (cyclin A2)
- CIP2A (cellular inhibitor of PP2A)
- HASPIN (histone H3 associated protein kinase)
- CKS2 (CDC28 protein kinase regulatory subunit 2)
